GO term: chromosome organization
Species: Escherichia coli K-12
Database: Gene Ontology annotations
Description: A process that is carried out at the cellular level that results in the assembly, arrangement of constituent parts, or disassembly of chromosomes, structures composed of a very long molecule of DNA and associated proteins that carries hereditary information. This term covers covalent modifications at the molecular level as well as spatial relationships among the major components of a chromosome.
Identifier: GO:0051276
Synonyms: chromosome organisation; DNA condensation
Parent terms: is a organelle organization
Child terms with annotated genes: nucleotide-excision repair, DNA damage recognition (3); sister chromatid cohesion (4); chromosome condensation (3); bacterial nucleoid DNA packaging (4); maintenance of DNA repeat elements (3); DNA conformation change (7)
Aspect: biological process
Evidence codes: IDA direct assay; IEA electronic annotation; IMP mutant phenotype

Genes annotated directly (6):
- gyrA (DNA gyrase subunit A): involved in, IEA
- parE (DNA topoisomerase IV subunit B): acts upstream of or within, IMP PMID:18765793 | involved in, IEA
- fis (DNA-binding transcriptional dual regulator Fis): acts upstream of or within, IDA PMID:11812843
- matP (macrodomain Ter protein): acts upstream of or within, IDA PMID:22532809
- maoP (macrodomain Ori protein): involved in, IMP PMID:27627105
- gyrB (DNA gyrase subunit B): involved in, IEA

Further genes annotated to more specific terms (18):
cas1 cas2 casD H-NS hupA hupB mfd mukB mukE mukF parC seqA symE topA topB uvrA uvrB yrdD
